Disease: autosomal dominant Emery-Dreifuss muscular dystrophy 2
Species: Caenorhabditis elegans
Database: Alliance of Genome Resources disease annotations
Description: An Emery-Dreifuss muscular dystrophy that has material basis in an autosomal dominant mutation of the LMNA gene on chromosome 1q22.
Identifier: DOID:0070247
Synonyms: autosomal dominant limb-girdle muscular dystrophy type 1B; EDMD2; EMD2; Emery Dreifuss muscular dystrophy 2; Emery-Dreifuss muscular dystrophy, autosomal dominant; Hauptmann-Thannhauser muscular dystrophy
Parent terms: is a autosomal dominant limb-girdle muscular dystrophy; is a Autosomal Emery-Dreifuss Muscular Dystrophy
Evidence codes: IEA electronic annotation

Associated genes (6):
- ifa-1 (Intermediate filament protein A;Intermediate filament protein ifa-1): implicated via orthology, IEA based on LMNA (Hsa)
- ifa-3 (Intermediate filament protein ifa-3): implicated via orthology, IEA based on LMNA (Hsa)
- ifb-2 (Intermediate filament protein ifb-2): implicated via orthology, IEA based on LMNA (Hsa)
- ifc-1 (Intermediate filament protein ifc-1): implicated via orthology, IEA based on LMNA (Hsa)
- lmn-1 (Lamin-1): implicated via orthology, IEA based on LMNA (Hsa), LamC (Dme)
- mua-6 (Intermediate filament protein ifa-2): implicated via orthology, IEA based on LMNA (Hsa)
